Organism: Schizosaccharomyces pombe
Source: PomBase single-locus phenotype annotations

Genes whose perturbation gives this phenotype (9):
- ain1 (alpha-actinin): ain1delta (deletion, microscopy) PMID:22024167
- rlc1 (myosin II regulatory light chain Rlc1): rlc1+ (wild_type, Overexpression, microscopy) PMID:20110347
- aip1 (actin cortical patch component Aip1): aip1delta (deletion, microscopy) PMID:25451933
- sds23 (protein sds23): sds23delta (deletion, microscopy) PMID:31553675
- cdc15 (F-BAR domain protein Cdc15): cdc15-3A (amino_acid_mutation, Not assayed or wild type, microscopy) PMID:33357436
- cyk3 (cytokinesis protein Cyk3): cyk3delta (deletion, microscopy) PMID:22573890
- ppb1 (calcium-dependent serine/threonine protein phosphatase calcineurin catalytic subunit Ppb1): ppb1delta (deletion, microscopy) PMID:33357436
- rga7 (Rho-type GTPase-activating protein Rga7): rga7delta (deletion, microscopy) PMID:25977474
- pxl1 (paxillin-like protein Pxl1): pxl1-P18A+AxxA6 (amino_acid_mutation, Not assayed or wild type, microscopy) PMID:35108037; pxl1-P18A (amino_acid_mutation, Not assayed or wild type, microscopy) PMID:35108037; pxl1-AxxA6 (amino_acid_mutation, Not assayed or wild type, microscopy) PMID:35108037

Phenotype: normal rate of actomyosin contractile ring assembly
A cellular process phenotype observed in the vegetative growth phase of the life cycle in which the rate, or speed, of actomyosin contractile ring assembly is normal (i.e. indistinguishable from wild type). Contractile ring assembly is the part of cytokinesis in which the actomyosin contractile ring is formed of actin, myosin, and associated proteins.
Identifier: FYPO:0006187
Synonyms: normal rate of actomyosin contractile ring assembly during vegetative growth; normal rate of contractile ring assembly; normal rate of cytokinetic contractile ring assembly; normal rate of mitotic actomyosin contractile ring assembly; normal rate of mitotic contractile ring assembly
Parent terms: is a normal cellular process during vegetative growth
